Cell type: T cell, Blood vessel
Species: Homo sapiens
Database: CellMarker 2.0
Cell Ontology: CL:0000084
Papers: Single-cell RNA sequencing reveals the cellular heterogeneity of aneurysmal infrarenal abdominal aorta. Cardiovascular research 2020 (PMID 32678909) | Specific Follicular Helper T Cell Signature in Takayasu Arteritis. Arthritis & rheumatology (Hoboken, N.J.) 2021 (PMID 33538119) | Progressive Depletion of B and T Lymphocytes in Patients with Ataxia Telangiectasia: Results of the Italian Primary Immunodeficiency Network. Journal of clinical immunology 2022 (PMID 35257272)
Tissue: Blood vessel
Condition: normal

Marker genes (6):
- CD28 (CD28 molecule): experiment (PMID 32678909)
- CD3: experiment (PMID 35257272)
- CD3D (CD3 delta subunit of T-cell receptor complex): experiment (PMID 32678909)
- CD3G (CD3 gamma subunit of T-cell receptor complex): experiment (PMID 32678909)
- CD4 (CD4 molecule): experiment (PMID 33538119)
- CXCR5 (C-X-C motif chemokine receptor 5): experiment (PMID 33538119)
